PMC7566571-supp 075176.120 Supplemental Tables.xlsx-Supplemental Table S9-Up In KO Mice 2
Homo sapiens, Enrichr library Rummagene signatures

Study: PMC7566571
Set type: gene sets mined from supplementary tables of open-access papers
Resource: https://rummagene.com/

Labelled up (1592):
A4GALT, AACS, AARSD1, ABCC1, ABCE1, ABCF2, ABCF2-H2BK1, ABHD1, ABI1, ABL2, ABR, ABRAXAS2, ABTB2, ACAN, ACAP2, ACBD3, ACOT7, ACSL4, ACTN4, ACTR2, ACTR3, ACVR1, ACVR1B, ADAMTSL4, ADGRA3,
ADGRG2, ADPRS, ADRM1, ADSS2, AEBP2, AFAP1L2, AFF3, AFG3L2, AGFG1, AGGF1, AGPAT2, AGPAT4, AGPAT5, AHCTF1, AIDA, AIG1, AK3, AKAP10, AKAP13, AKNA, ALCAM, ALDH1L2, ALG9, ALOX12B, AMER2,
AMMECR1, AMMECR1L, AMOTL1, AMPD2, AMZ2, ANK1, ANKFY1, ANKHD1, ANKHD1-EIF4EBP3, ANKIB1, ANKRD13C, ANKRD28, ANKRD49, ANO6, ANP32B, ANXA11, ANXA3, ANXA7, ANXA8, ANXA8L1, AOC2, AOC3, AP2S1, APAF1, APOBR,
APPBP2, APRT, AQP9, AQR, ARF1, ARF5, ARF6, ARHGAP1, ARHGAP17, ARHGAP21, ARHGAP31, ARHGAP44, ARHGAP5, ARHGEF10L, ARHGEF17, ARHGEF2, ARHGEF40, ARHGEF5, ARHGEF7, ARID1A, ARL15, ARL6IP5, ARL8A, ARMC1, ARPC1A,
ARPC1B, ARPC2, ARPC5, ARSA, ARSB, ARSG, ARSJ, ASAH1, ASB6, ASNS, ASPNAT, ASTN2, ASXL1, ATAD3A, ATAD3B, ATAD3C, ATF2, ATF5, ATF6, ATG14, ATOSB, ATP10A, ATP11C, ATP13A3, ATP1B2,
ATP2B1, ATP6AP1, ATP9B, ATXN2L, B3GNT2, B3GNT9, B4GALT1, B4GAT1, BACE2, BAG2, BAHCC1, BAIAP2L1, BATF3, BAZ1A, BCAN, BCAT1, BCL10, BCL2L1, BCL6, BCOR, BEAN1, BICD2, BID, BIRC6, BLOC1S2,
BLZF1, BMP6, BMPER, BOD1, BOD1L2, BPIFC, BPNT2, BRD1, BRD4, BROX, BTD, BZW1, C1GALT1, C1QTNF1, C3, C4A, C4B, C4B_2, CACNA1A, CACNA1D, CACNG4, CALM2, CAMK1D, CAMSAP1, CAP1,
CAPN1, CAPN15, CAPN2, CARD19, CAV2, CBLL1, CBLL2, CCDC186, CCL5, CCM2, CCN2, CCNE2, CCNYL1, CCNYL2, CCNYL3, CCT3, CCT4, CCT5, CD14, CD164, CD24, CD47, CD82, CD83, CD9,
CD99L2, CDC42BPB, CDC42SE1, CDC42SE2, CDK12, CDK16, CDK5R1, CDO1, CDR2, CDSN, CDV3, CEACAM1, CEACAM5, CEACAM6, CEACAM7, CEBPZ, CEP76, CEP85, CEPT1, CFL2, CGNL1, CGREF1, CHADL, CHCHD2, CHCHD2P9,
CHCHD4, CHD5, CHEK1, CHMP1B, CHMP4B, CHMP4BP1, CHMP7, CHPF2, CHST11, CHST14, CHST2, CHST7, CIC, CISH, CKAP4, CLCF1, CLCN5, CLIC4, CLINT1, CLNS1A, CLTA, CLUH, CMIP, CMTM3, CMTM4,
CNBP, CNNM2, CNOT12, CNOT6, CNOT6L, CNOT7, COA5, COBL, COL15A1, COL28A1, COL4A5, COL4A6, COL5A3, COL6A1, COL6A2, COL6A3, COL8A2, COMT, COPS8, COQ4, COX4I2, COX8A, CP, CPD, CPM,
CPNE1, CPSF1, CPSF2, CPSF7, CPT2, CPXM2, CR2, CREB3, CREB3L1, CRK, CRLF1, CRLS1, CRYAB, CRYBG1, CRYBG3, CSF1, CSF2, CSGALNACT1, CSNK1G3, CSNK2A2, CSPG4, CSTB, CSTF2T, CTIF, CTNNA1,
CTSD, CTSL, CTSV, CTTN, CUBN, CUL3, CXCL1, CXCL14, CXCL16, CXCL2, CXCL3, CXCL5, CXCL6, CYB5R3, CYFIP1, CYFIP2, CYP26B1, CYP27B1, CYP7B1, CYRIA, DAGLA, DAPP1, DBI, DCAF1, DCAF10,
DCAF12, DCAF13, DCUN1D5, DDIT4L, DDOST, DDR2, DDX10, DDX21, DDX47, DDX6, DEGS1, DENR, DERL2, DHCR24, DHRS3, DHX15, DHX37, DHX40, DIO2, DIP2C, DKC1, DLC1, DLD, DLGAP4, DLL1,
DLST, DNAH10, DNAJA2, DNAJA3, DNAJB4, DNAJB9, DNAJC16, DNAJC5, DNM1L, DOK4, DOK5, DPH7, DPY19L1, DPYSL3, DSE, DSG2, DST, DTWD1, DUS1L, DUSP10, DUSP22, DYNC1H1, DYNC1LI1, DYNC1LI2, DYRK2,
E2F3, E2F4, EAF1, EEA1, EEF1E1, EEIG1, EEIG2, EFHD2, EFNA1, EFNB1, EGFR, EHD2, EHD3, EIF1AD, EIF2AK3, EIF2AK4, EIF2S1, EIF2S2, EIF3A, EIF3C, EIF3CL, EIF3D, EIF3G, EIF4A1, EIF4E2,
EIF4E3, EIF4EBP1, EIF4G1, EIF4G2, EIF5A, EIF5AL1, EIF5B, EIF6, ELAVL1, ELF1, ELK3, ELL2, ELOVL1, ELOVL7, ELP5, EMB, EMC6, EMILIN1, EML1, EMP1, EMP2, EMP3, ENDOD1, ENPP4, ENTPD4,
ENTREP2, EPB41L1, EPC2, EPN2, EPRS1, ERAP1, ERBB4, ERBIN, ERG, ERG28, ERGIC2, ERICH2, ERN1, ESF1, ETF1, ETS1, ETV3, ETV6, EXOC3L4, EXOSC1, EXTL1, EYA3, EZH1, FADS1, FADS3,
FAM114A1, FAM120A, FAM133A, FAM133B, FAM180A, FAM20C, FAM219A, FAM222B, FAM91A1, FAS, FAT1, FAT4, FBN1, FBRS, FBXL3, FBXO28, FBXO30, FBXO38, FBXO45, FBXO7, FBXW11, FDFT1, FGD5, FGF18, FGF2,
FGF7, FGFR1, FGFR2, FIP1L1, FKTN, FLII, FLNB, FLRT2, FLYWCH1, FMN1, FMNL3, FMR1, FNDC3B, FNDC5, FOXK1, FOXK2, FOXO1, FOXP4, FOXS1, FRAS1, FRMD4A, FTCD, FTSJ3, FXYD3, FXYD5,
FYN, FYTTD1, G3BP1, GABPB1, GALNT3, GALNT4, GAPVD1, GAR1, GARIN3, GCH1, GCLM, GCNT1, GDNF, GEMIN5, GFPT2, GFRA1, GHITM, GIT1, GJA1, GLCE, GLIS1, GLIS3, GNA13, GNA14, GNAI3,
GNB4, GNG2, GNG5, GNG5B, GNL3, GNPTAB, GOLGB1, GOLPH3L, GOLT1B, GON4L, GORASP2, GOSR2, GP1BB, GPALPP1, GPC1, GPC3, GPHA2, GPR27, GPR68, GPRC5B, GRAP, GRAPL, GRK2, GRPEL2, GRWD1,
GSAP, GSDME, GSE1, GSPT1, GSR, GTF2F2, GTF3C4, GUCD1, GXYLT2, GYS1, HACD2, HAL, HAO1, HAPLN4, HARS1, HAS2, HAX1, HEATR5A, HECTD1, HERPUD2, HFE, HGS, HIF1A, HIPK2, HIVEP1,
HIVEP2, HIVEP3, HK1, HK2, HM13, HMGA2, HMGB1, HNRNPA0, HNRNPF, HOMER2, HOMEZ, HPRT1, HS3ST3B1, HSPA13, HSPA9, HSPBAP1, HYCC1, IBTK, ICAM1, ICOSLG, IDO2, IER3, IER3IP1, IFITM2, IFITM3,
IFNGR2, IGF2BP1, IGF2BP2, IGFBP2, IGSF3, IGSF9B, IKBKE, IL13RA1, IL15RA, IL1R1, IL1RAP, IL31RA, IL33R, IL36A, IL36R, IL4I1, IL4R, IL6ST, IMP4, INHBA, INTS13, INTS5, IPO5, IPO7, IPPK,
IREB2, IRF4, IRX5, ISG20L2, IST1, ITCH, ITGA2, ITGA5, ITGA6, ITGA9, ITGAV, ITGB3, ITM2A, ITPRIPL2, JADE2, JAGN1, JAK1, JAK2, JDP2, JTB, KALRN, KANK1, KANSL3, KCNK1, KCNK10,
KCNK3, KCNK5, KCNQ4, KCTD10, KCTD21, KCTD4, KDELR1, KDELR2, KDM1B, KDM2A, KDM7A, KHK, KIF21A, KIF26B, KIF3B, KIF5B, KIFC3, KLF3, KLHDC2, KLHDC3, KLK8, KMT2B, KPNA3, KRT13, KRT36,
KTI12, LAMB2, LAMC1, LANCL2, LANCL3, LARGE1, LARP1B, LARP4, LARP4B, LAS1L, LATS1, LBP, LCAT, LCN2, LDHB, LDLRAD3, LEMD2, LEO1, LGALS3, LGALSL, LHFPL6, LIFR, LIMCH1, LIN7C, LITAF,
LLPH, LMAN2, LMO4, LNX1, LONP1, LONRF1, LOX, LOXL4, LPAR1, LPCAT1, LPCAT3, LPGAT1, LPIN2, LRATD2, LRCH1, LRIG1, LRRC17, LRRC58, LRRC59, LRRC61, LRRC8B, LRRC8C, LRRC8D, LSAMP, LTBP4,
LTBR, LUM, LURAP1L, LUZP2, LY75, LY75-CD302, M6PR, MAB21L3, MACROH2A1, MAML1, MAML2, MAMLD1, MAN2A1, MAN2B1, MAP1A, MAP2K3, MAP3K6, MAP7D2, MAPK1IP1L, MAPK6, MARK1, MARK3, MARK4, MAST4, MATN4,
MAX, MB21D2, MBD1, MBNL2, MBOAT1, MCAT, MCFD2, MCRS1, MDFIC, MDH2, ME1, MECOM, MED13L, MED19, MEDAG, MELTF, MESD, METAP1, MEX3C, MFAP2, MFHAS1, MFN1, MGAT4B, MGAT5, MGLL,
MICALL1, MICOS10-NBL1, MICU1, MID1IP1, MID2, MIER2, MIF4GD, MINDY1, MINK1, MINPP1, MIOS, MKRN1, MKRN4P, MLLT6, MMP10, MMP12, MMP13, MMP2, MMP28, MMP3, MOB1A, MOB3B, MOGS, MR1, MRAS,
MRPL12, MRPL45, MRPS2, MRPS27, MSANTD3-TMEFF1, MSL2, MSN, MT-ATP8, MT-CO1, MT-CO2, MT-CO3, MT-ND1, MT-ND2, MT-ND4, MT-ND4L, MT-ND5, MT-ND6, MTAP, MTCL2, MTMR6, MTPAP, MTPN, MTSS2, MTX2, MUSK,
MUSTN1, MVD, MXD4, MYBBP1A, MYBPH, MYDGF, MYLK2, MYO10, MYO19, MYO1E, MYO1G, MYO9A, N4BP1, NAA20, NACC1, NADK, NARS1, NAV1, NBAS, NBL1, NCKAP1, NCKAP1L, NCLN, NCOA6, NCOR2,
NCSTN, NDFIP2, NDRG1, NDRG3, NDST2, NECTIN3, NEDD4L, NEK1, NEK6, NEURL3, NFATC1, NFE2L1, NFE2L2, NFKB1, NFKBIL1, NFXL1, NGEF, NGF, NHLRC2, NHP2, NIBAN1, NIFK, NIP7, NLRP3, NMD3,
NMNAT2, NMT1, NOC2L, NOC3L, NOCT, NOD1, NOD2, NOL9, NOP14, NOP16, NOP2, NOP58, NOP9, NOS1, NOTCH2, NOTUM, NPLOC4, NPR3, NPTN, NRF1, NRG2, NRP2, NRXN2, NSD2, NSFL1C,
NSG1, NSUN2, NT5C1A, NUFIP2, NUMB, NUMBL, NUP160, NUP54, NUP62, NUP88, NUP93, OAF, OGA, OGN, ORAI2, OSBPL11, OSMR, OTOR, PABPC1, PABPC3, PABPC4, PACSIN2, PAFAH1B1, PALM2AKAP2, PAMR1,
PANK3, PAPPA, PATL1, PCBP1, PCDH1, PCDHGC4, PCF11, PCK2, PCNX1, PCOLCE2, PCSK6, PDCD6IP, PDE1A, PDE1B, PDE8A, PDGFA, PDGFB, PDIA5, PDLIM4, PDPN, PENK, PERM1, PES1, PEX5, PGS1,
PHC2, PHF10, PHF13, PHGDH, PHLDB1, PHRF1, PHTF1, PIEZO1, PIGM, PIGQ, PIK3CB, PIK3CD, PIK3R5, PIM2, PIP4K2A, PIP4P2, PITPNB, PITPNC1, PITPNM1, PITRM1, PKN3, PKP4, PLA2G4A, PLA2G4E, PLAA,
PLAGL2, PLAUR, PLCD1, PLEC, PLEKHA1, PLEKHA5, PLEKHA6, PLEKHB2, PLEKHN1, PLET1, PLIN3, PLOD1, PLOD3, PLPBP, PLPP1, PLPP3, PLXNA1, PLXND1, PMP22, POC1B-GALNT4, PODXL2, POLH, POLR1B, POLR1D, POM121,
POM121B, POM121C, PON2, POR, POU2AF3, PPAN, PPAN-P2RY11, PPARD, PPARG, PPFIBP1, PPM1H, PPM1L, PPP1CC, PPP1R10, PPP1R11, PPP1R18, PPP2R5A, PPP3CB, PPP4R2, PPP4R3A, PPRC1, PPTC7, PRDM4, PRDM6, PREB,
PREP, PRG4, PRKAR1B, PRKCA, PRKCE, PRMT2, PRMT5, PRR13, PRSS56, PRXL2B, PSAT1, PSEN1, PSG1, PSG3, PSG4, PSG6, PSG7, PSG8, PSG9, PSMA4, PSMA6, PSMC2, PSMD1, PSMD2, PSMD4,
PSMD7, PSME3, PTBP1, PTGES3, PTGES3L-AARSD1, PTGFRN, PTGR3, PTGS2, PTPMT1, PTPN12, PTPN14, PTPN2, PTPN23, PTPRE, PTPRF, PTPRJ, PTTG1IP, PTX3, PUM1, PUM2, PUM3, PVR, PWP1, PWP2, PXDC1,
PXN, PYGB, QKI, QRICH1, QSOX2, QTRT2, RAB10, RAB11FIP1, RAB11FIP4, RAB11FIP5, RAB12, RAB18, RAB20, RAB22A, RAB31, RAB35, RAB3GAP2, RAB5A, RAB5B, RAB8A, RABGEF1, RAC1, RAD21, RAD23B, RAD54L2,
RADIL, RALB, RAMP2, RAN, RANBP1, RANBP2, RANGAP1, RAP1GAP2, RAP2B, RAP2C, RAPGEF5, RAPH1, RARS1, RARS2, RASA1, RASAL2, RASSF8, RBBP5, RBBP6, RBBP8, RBFOX1, RBM15B, RBM19, RBM34, RBPMS,
RBX1, RCC1, RDH11, RDH13, RDH14, RDX, RERE, RETREG2, RETREG3, REV3L, RFX5, RGMA, RGS16, RHBDD1, RHNO1, RHO, RHOC, RHOF, RHOG, RHOJ, RHOU, RIBC1, RIC8A, RIN2, RIPK2,
RIPOR1, RLIM, RMND5A, RNASE4, RND1, RNF103, RNF111, RNF144B, RNF182, RNF19A, RNF19B, RNF24, RNF4, RNPEPL1, ROBO1, ROCK1, ROCK2, ROR1, RPL36A, RPL36AL, RPN1, RRAS, RREB1, RRN3, RRN3P2,
RRP36, RRP7A, RRP7BP, RSL1D1, RSPRY1, RTN4, RXRB, S100A10, S100A11, S100A13, S100A6, S1PR1, S1PR2, SAMD11, SAMD4B, SAMD5, SAMHD1, SAP30BP, SASH1, SAV1, SBDS, SCAF8, SCARA5, SCARB2, SCFD2,
SCIN, SCN1B, SCO2, SCUBE3, SDC3, SEC11C, SEC14L1, SEC16A, SEC24D, SEC61A1, SELENOI, SEMA3E, SEMA4A, SEMA7A, SENP6, SERP1, SERPINF1, SERPING1, SERTAD2, SESN2, SETD5, SF3A2, SF3B3, SF3B4, SF3B5,
SFR1, SFSWAP, SFT2D1, SFT2D2, SH2B3, SH2D4A, SH3KBP1, SH3PXD2A, SH3PXD2B, SH3TC2, SHB, SHF, SHISA6, SHMT2, SHOC2, SHQ1, SHROOM4, SIAH1, SIPA1L1, SIPA1L2, SLC11A2, SLC16A1, SLC1A1, SLC1A4, SLC1A5,
SLC1A7, SLC20A1, SLC22A23, SLC22A4, SLC25A45, SLC25A46, SLC26A7, SLC28A3, SLC2A10, SLC30A4, SLC30A6, SLC35B4, SLC35F5, SLC35F6, SLC38A1, SLC38A2, SLC38A7, SLC39A13, SLC39A2, SLC39A9, SLC43A3, SLC49A4, SLC4A8, SLC61A1, SLC66A2,
SLC71A1, SLC7A11, SLC7A2, SLC7A6, SLC7A7, SLC7A8, SLC9A1, SLCO2A1, SLCO5A1, SLK, SLPI, SLU7, SLURP1, SMAD1, SMAD3, SMAD4, SMAD5, SMAP1, SMAP2, SMG1, SMG8, SMIM3, SMNDC1, SMOC1, SMOX,
SMURF1, SMYD5, SNCG, SNRPA1, SNX9, SOAT1, SOAT2, SOD2, SOD3, SORBS3, SOS2, SPATA2, SPCS2, SPCS3, SPIRE1, SPRYD3, SPRYD4, SPTLC2, SQLE, SRC, SREBF2, SRP54, SRPRA, ST3GAL1, ST6GAL1,
STARD4, STAT5A, STAT5B, STAT6, STAU1, STBD1, STC2, STK10, STN1, STRAP, STX11, STX6, SUCO, SULF1, SUMO1, SUN2, SV2C, SYDE1, SYK, SYNCRIP, SYNE2, SYNGR2, SYNPO2, SYS1, SYT7,
SYVN1, TACC2, TAF4B, TAFA5, TAOK1, TAOK3, TAP2, TAPBP, TASOR2, TATDN2, TAX1BP1, TBC1D10A, TBC1D15, TBL3, TBX15, TBX3, TBX6, TCERG1, TCN2, TCP1, TCP11L2, TEAD1, TEAD4, TENT5A, TEX10,
TEX2, TEX26, TEX264, TFB2M, TFG, TGFB2, TGFBI, TGFBR2, TGIF1, TGM1, THOC6, TIAM1, TIAM2, TIMM10, TIMM23, TIMM23B, TIMP1, TJP2, TLCD3A, TLE3, TLK1, TLL1, TLN1, TLNRD1, TLR2,
TM9SF3, TM9SF4, TMA16, TMC8, TMED5, TMEFF1, TMEM100, TMEM106C, TMEM11, TMEM115, TMEM123, TMEM131L, TMEM154, TMEM184B, TMEM214, TMEM43, TMEM47, TMEM51, TMEM63B, TMEM65, TMF1, TMOD3, TMSB10, TNFAIP1, TNFAIP2,
TNFRSF11B, TNFRSF1B, TNFRSF21, TNIP1, TNK2, TNPO3, TNS3, TOLLIP, TOMM40, TOMM5, TOMM70, TOR1B, TPBG, TPCN1, TPCN2, TPD52L2, TPM3, TRAF1, TRAF2, TRAF6, TRAPPC4, TRAPPC6B, TRIM27, TRIM35, TRIM47,
TRIM56, TRIO, TRMT44, TRPM6, TRPV4, TSHZ1, TSPAN5, TSPAN8, TSPO, TSR1, TTC9, TTI2, TTYH2, TWNK, TXN, TXNDC5, TXNDC9, TXNL1, TXNRD3, UBA3, UBE2D3, UBE2F, UBE2G2, UBE2I, UBE2J1,
UBE2J2, UBE2L3, UBE2L5, UBE2N, UBE2NL, UBE2Z, UBE3A, UBE4B, UBIAD1, UBOX5, UBQLN1, UBTF, UBXN7, UCMA, UGDH, UGT1A10, UGT1A7, UGT1A8, UGT1A9, UHRF2, UNC80, UPP1, UQCRC1, UQCRFS1, UQCRFS1P1,
URB1, USO1, USP10, USP24, USP4, USP7, USP8, USPL1, UTP23, UTP4, UTP6, VCP, VDAC3, VEZF1, VIPR1, VLDLR, VPS13D, VPS25, VPS35, VPS36, VPS37A, VPS4B, VPS54, VSIR, WAC,
WAPL, WASHC4, WBP1L, WDR1, WDR12, WDR25, WDR3, WDR36, WDR43, WDR48, WDR5, WDR55, WDR75, WDR77, WDR83OS, WFIKKN2, WIF1, WIPI2, WNT10B, WNT11, WWTR1, XBP1, XPO4, XPO5, XPOT,
XYLT1, YAE1, YARS2, YBX3, YES1, YPEL2, YPEL3, YTHDC1, YTHDF1, YTHDF2, YY1AP1, ZBTB39, ZBTB46, ZBTB7A, ZBTB7C, ZC3H12A, ZC3H12C, ZC3H15, ZC3H18, ZC3H3, ZC3HAV1, ZCCHC12, ZCCHC18, ZCCHC24, ZDHHC18,
ZDHHC3, ZDHHC5, ZDHHC9, ZEB1, ZFAND3, ZFYVE1, ZHX2, ZKSCAN3, ZKSCAN4, ZNRF1, ZPR1, ZRSR2, ZRSR2P1, ZSWIM6, ZSWIM8, ZYG11B, ZZZ3
